Organism: Saccharomyces cerevisiae S288C
Source: Saccharomyces Genome Database phenotype annotations

Genes whose perturbation gives this phenotype (6):
- BST1 (Bst1p): null, classical genetics PMID:25936552
- EMP24 (Emp24p): null, classical genetics PMID:25936552
- ERI1 (Eri1p): null, classical genetics, permissive temperature (23°C), defective maturation from the ER- to Golgi-modified form due to deficient GPI-Anchor production PMID:15163411
- ERP1 (Erp1p): null, classical genetics PMID:25936552
- ERV14 (cornichon family protein): null, classical genetics PMID:25936552
- SFB3 (Sfb3p): null, classical genetics PMID:25936552

Phenotype: protein/peptide modification: decreased rate
The covalent modification of a specified protein.
